tRNA dihydrouridine synthesis (GO:0002943)
Mus musculus, miEAA, GO Annotations indirect mature

microRNAs (2):
mmu-miR-125b-5p, mmu-miR-466i-3p
